Organism: Mus musculus
Source: Mouse Genome Informatics, Mammalian Phenotype annotations of single-gene genotypes

Genes whose perturbation gives this phenotype (1):
- Prickle1 (prickle planar cell polarity protein 1): Prickle1<tm1Asw>/Prickle1<tm1Asw> PMID:25190059; Prickle1<tm1Asw>/Prickle1<tm1.2Asw> PMID:25190059

Phenotype: fused lower incisors
union of two adjacent incisor teeth in the mandible
Identifier: MP:0030475
Synonyms: fused lower jaw incisors; fused mandibular incisors; joined lower incisors; joined mandibular incisors
Parent terms: is a abnormal lower incisor morphology; is a fused incisors
